# rRNA processing

Organism: Pseudomonas aeruginosa PAO1
Source: Gene Ontology annotations
Aspect: biological process
Evidence codes: IBA biological aspect of ancestor; IEA electronic annotation; IMP mutant phenotype

Any process involved in the conversion of a primary ribosomal RNA (rRNA) transcript into one or more mature rRNA molecules.

Genes annotated directly (5):
- cafA (cytoplasmic axial filament protein): involved in, IBA
- PA1563 (23S rRNA (cytidine(2498)-2'-O)-methyltransferase RlmM): involved in, IBA; IEA
- PA3297 (ATP-dependent helicase): involved in, IMP PMID:27014238
- PA4422 (hypothetical protein): involved in, IBA
- rne (ribonuclease E): involved in, IBA; IEA

Genes annotated directly: involved in, IEA (18):
ftsJ, ksgA, PA0017, PA0404, PA0419, PA1839, PA3806, PA3840, PA3968, PA3982, PA4004, PA4627, PA4936, PA5071, rbfA, rimM, rnc, rsmG

Further genes annotated to more specific terms (18):
rlmD PA0733 rph PA0354 PA0559 PA3179 PA1575 PA0370 PA4753 rluD PA4420 PA5019 rluC PA4617 rluA PA3048 PA3680 PA2043

Identifier: GO:0006364
Parent terms: is a RNA processing; is a rRNA metabolic process; part of ribosome biogenesis
Child terms with annotated genes: rRNA modification (28); maturation of 5.8S rRNA (1); rRNA 5'-end processing (2); maturation of SSU-rRNA (2); rRNA 3'-end processing (2)
